Organism: Homo sapiens
Source: Probes & Drugs

Targets (11):
- BLA(TEM-2): biochemical pActivity 5.35
- KMT2A (lysine methyltransferase 2A): biochemical pActivity 5.1
- USP2 (ubiquitin specific peptidase 2): biochemical pActivity 5.0
- ALPL (alkaline phosphatase, biomineralization associated): biochemical pActivity 4.47
- BLAIMP-1: biochemical pActivity 5.06
- TGR: biochemical pActivity 4.95
- AMPC: biochemical pActivity 4.0
- IAP: biochemical pActivity 4.55
- POLB (DNA polymerase beta): biochemical pActivity 4.35
- ALPG (alkaline phosphatase, germ cell): biochemical pActivity 4.52
- MEN1 (menin 1): biochemical pActivity 5.55

Compound: PD148404
